decreased susceptibility to Picornaviridae infection induced morbidity/mortality
Mus musculus, Mouse Genome Informatics, Mammalian Phenotype annotations of single-gene genotypes

decreased likelihood that an organism will display the expected moribund state caused by a Picornaviridae infection or from components of or toxins produced by a virus from this Family

Identifier: MP:0031039
Synonyms: increased resistance to Picornaviridae infection induced morbidity/mortality; reduced sensitivity to Picornaviridae infection induced morbidity/mortality
Parent terms: is a decreased susceptibility to Picornaviridae infection; is a decreased susceptibility to Riboviria infection induced morbidity/mortality

Genes whose perturbation gives this phenotype (8):
- Trim13 (tripartite motif-containing 13): Trim13<tm1.1Jskg>/Trim13<tm1.1Jskg> PMID:25008915
- Peli3 (pellino 3): Peli3<tm1.1Arte>/Peli3<tm1.1Arte> PMID:23042151
- Rnf144b (ring finger protein 144B): Rnf144b<em1Cya>/Rnf144b<em1Cya> PMID:39285245
- Trim29 (tripartite motif-containing 29): Trim29<tm1a(EUCOMM)Wtsi>/Trim29<tm1a(EUCOMM)Wtsi> PMID:38664417
- Oasl1 (2'-5' oligoadenylate synthetase-like 1): Oasl1<tm1Yjk>/Oasl1<tm1Yjk> PMID:23416614
- Ube2s (ubiquitin-conjugating enzyme E2S): Ube2s<tm1.1Smoc>/Ube2s<tm1.1Smoc> PMID:32814047
- Uggt1 (UDP-glucose glycoprotein glucosyltransferase 1): Uggt1<tm1a(KOMP)Wtsi>/Uggt1<+> PMID:28545059
- Nfkb1 (nuclear factor of kappa light polypeptide gene enhancer in B cells 1, p105): Nfkb1<tm1Bal>/Nfkb1<tm1Bal> PMID:7834752
